URIDINE
Homo sapiens, Harmonizome dataset DGIdb Drug Targets 2026

Link: https://dgidb.org/results?searchType=drug&searchTerms=URIDINE
Set type: drug
Association: protein-drug associations by data aggregation and curation
Measurement: association by data aggregation

Genes (8):
- SLC28A1 (solute carrier family 28 member 1)
- SLC28A3 (solute carrier family 28 member 3)
- SLC28A2 (solute carrier family 28 member 2)
- TYMP (thymidine phosphorylase)
- TAT (tyrosine aminotransferase)
- SLC29A1 (solute carrier family 29 member 1 (Augustine blood group))
- SERPINE1 (serpin family E member 1)
- SLC2A4 (solute carrier family 2 member 4)
